# Notch receptor processing, ligand-independent

Organism: Gallus gallus
Source: Gene Ontology annotations
Aspect: biological process
Evidence codes: IEA electronic annotation

The proteolytic cleavages to the Notch protein that occur prior to ligand binding. A primary cleavage event within the extracellular domain whilst the Notch protein in still in the secretory pathway, leads to the transportation of a processed heterodimer to the cell surface.

Genes annotated directly (1):
- TM2D3 (TM2 domain containing 3): involved in, IEA

Identifier: GO:0035334
Parent terms: is a protein processing; part of Notch receptor processing
